# cfa-let-7a

Organism: Canis lupus familiaris
Source: miRDB v6.0
Method: targets predicted by MirTarget, scored from 50 to 100; a score above 80 is most likely real

Predicted targets, score 80 to 90 (64):
- GNG5 (G protein subunit gamma 5)
- FAM135A (family with sequence similarity 135 member A)
- CPEB1 (cytoplasmic polyadenylation element binding protein 1)
- PSD3 (pleckstrin and Sec7 domain containing 3)
- GALE (UDP-galactose-4-epimerase)
- PRPF38B (pre-mRNA processing factor 38B)
- IL13 (interleukin 13)
- NPHP3 (nephrocystin 3)
- ZBTB39 (zinc finger and BTB domain containing 39)
- SEMA4F (ssemaphorin 4F)
- ALOX12 (arachidonate 12-lipoxygenase, 12S type)
- PPP1R15B (protein phosphatase 1 regulatory subunit 15B)
- RIMOC1 (RAB7A interacting MON1-CCZ1 complex subunit 1)
- NEMP1 (nuclear envelope integral membrane protein 1)
- KLHL38 (kelch like family member 38)
- IGF2BP2 (insulin like growth factor 2 mRNA binding protein 2)
- IGF1R (insulin like growth factor 1 receptor)
- SPPL2B (signal peptide peptidase like 2B)
- TTLL6 (tubulin tyrosine ligase like 6)
- MARCHF9 (membrane associated ring-CH-type finger 9)
- DDX19B (DEAD-box helicase 19B)
- MAPK8 (mitogen-activated protein kinase 8)
- KLHDC8B (kelch domain containing 8B)
- RAB11FIP4 (RAB11 family interacting protein 4)
- PALD1 (phosphatase domain containing paladin 1)
- FNIP1 (folliculin interacting protein 1)
- E2F6 (E2F transcription factor 6)
- ZNF35 (zinc finger protein 35)
- LRIG2 (leucine rich repeats and immunoglobulin like domains 2)
- TIFA (TRAF interacting protein with forkhead associated domain)
- POLL (DNA polymerase lambda)
- TGFBR3 (transforming growth factor beta receptor 3)
- DMD (dystrophin)
- MED6 (mediator complex subunit 6)
- LIN28B (lin-28 homolog B)
- PROX2 (prospero homeobox 2)
- NGLY1 (N-glycanase 1)
- PHACTR3 (phosphatase and actin regulator 3)
- DUSP22 (dual specificity phosphatase 22)
- C25H8orf58 (chromosome 25 C8orf58 homolog)
- FRAS1 (Fraser extracellular matrix complex subunit 1)
- BIN3 (bridging integrator 3)
- CEMIP2 (cell migration inducing hyaluronidase 2)
- CNOT6L (CCR4-NOT transcription complex subunit 6 like)
- SOWAHA (sosondowah ankyrin repeat domain family member A)
- CRYZL2 (crystallin zeta like 2)
- RGS16 (regulator of G protein signaling 16)
- RDH13 (retinol dehydrogenase 13)
- RPUSD3 (RNA pseudouridine synthase D3)
- GPATCH3 (G-patch domain containing 3)
- RAB3GAP2 (RAB3 GTPase activating non-catalytic protein subunit 2)
- RGS6 (regulator of G protein signaling 6)
- DTX2 (deltex E3 ubiquitin ligase 2)
- KCTD21 (potassium channel tetramerization domain containing 21)
- KLK10 (kallikrein related peptidase 10)
- DDX19A (DEAD-box helicase 19A)
- YOD1 (YOD1 deubiquitinase)
- ZNF512B (zinc finger protein 512B)
- SEC16B (SEC16 homolog B, endoplasmic reticulum export factor)
- DNPH1 (2'-deoxynucleoside 5'-phosphate N-hydrolase 1)
- RUMY1 (regulator of UNG2 and MKLN1 interacting yippee protein 1)
- FAXC (failed axon connections homolog, metaxin like GST domain containing)
- LALBA (lactalbumin alpha)
- PRTG (protogenin)

Predicted targets, score 90 to 100 (32):
- COIL (coilin)
- FNDC3A (fibronectin type III domain containing 3A)
- STARD13 (StAR related lipid transfer domain containing 13)
- PBX3 (PBX homeobox 3)
- ZNF322 (zinc finger protein 322)
- IGF2BP3 (insulin like growth factor 2 mRNA binding protein 3)
- DORIP1 (dopamine receptor interacting protein 1)
- ACTA1 (actin alpha 1, skeletal muscle)
- PGRMC1 (progesterone receptor membrane component 1)
- GATM (glycine amidinotransferase)
- FBXL12 (F-box and leucine rich repeat protein 12)
- NHLRC3 (NHL repeat containing 3)
- FRMD4B (FERM domain containing 4B)
- FASLG (Fas ligand)
- SPRYD4 (SPRY domain containing 4)
- PXT1 (peroxisomal testis enriched protein 1)
- MAPK6 (mitogen-activated protein kinase 6)
- HIC2 (HIC ZBTB transcriptional repressor 2)
- C1H19orf47 (chromosome 1 C19orf47 homolog)
- ERCC6 (ERCC excision repair 6, chromatin remodeling factor)
- XKR8 (XK related 8)
- ARHGEF38 (Rho guanine nucleotide exchange factor 38)
- ARID3C (AT-rich interaction domain 3C)
- ZFYVE26 (zinc finger FYVE-type containing 26)
- TTLL4 (tubulin tyrosine ligase like 4)
- LRIG3 (leucine rich repeats and immunoglobulin like domains 3)
- MAP4K3 (mitogen-activated protein kinase kinase kinase kinase 3)
- ATP8B4 (ATPase phospholipid transporting 8B4 (putative))
- NAP1L1 (nucleosome assembly protein 1 like 1)
- SLC4A9 (solute carrier family 4 member 9)
- CBX5 (chromobox 5)
- CLP1 (cleavage factor polyribonucleotide kinase subunit 1)

Transcript models since retired from RefSeq, score 80 or more (142):
XM_003431802, XM_003431985, XM_003433840, XM_005615249, XM_005615250, XM_005615251, XM_005615252, XM_005615254, XM_005615256, XM_005615761, XM_005616157, XM_005616566, XM_005616568, XM_005616569, XM_005618387, XM_005618389, XM_005620295, XM_005620658, XM_005620659, XM_005620988, XM_005621282, XM_005623489, XM_005623609, XM_005625561, XM_005625590,
XM_005628956, XM_005628957, XM_005628959, XM_005628960, XM_005629163, XM_005629164, XM_005629564, XM_005630126, XM_005630128, XM_005630146, XM_005630373, XM_005630374, XM_005630512, XM_005630513, XM_005630843, XM_005632267, XM_005632268, XM_005633239, XM_005635321, XM_005635322, XM_005635472, XM_005636618, XM_005637483, XM_005637569, XM_005638142,
XM_005638143, XM_005638144, XM_005638154, XM_005638522, XM_005639420, XM_005639910, XM_005639911, XM_005639968, XM_005639970, XM_005640191, XM_005640192, XM_005640664, XM_005640665, XM_005641029, XM_005641030, XM_005641032, XM_005641037, XM_005641038, XM_005641551, XM_005641552, XM_014106692, XM_014106693, XM_014107177, XM_014107178, XM_014107367,
XM_014107415, XM_014108282, XM_014108288, XM_014108899, XM_014109382, XM_014109574, XM_014109701, XM_014110449, XM_014110452, XM_014111342, XM_014111343, XM_014111344, XM_014111346, XM_014111347, XM_014111349, XM_014112455, XM_014112459, XM_014112872, XM_014113209, XM_014113509, XM_014113989, XM_014113990, XM_014114179, XM_014114352, XM_014114613,
XM_014116031, XM_014116033, XM_014116766, XM_014116767, XM_014117435, XM_014117818, XM_014117881, XM_014118106, XM_014118107, XM_014118125, XM_014118169, XM_014118865, XM_014119183, XM_014119210, XM_014119515, XM_014119516, XM_014119517, XM_014119519, XM_014119639, XM_014120003, XM_014120004, XM_014120005, XM_014120006, XM_014120352, XM_014120470,
XM_014120471, XM_014120692, XM_014121604, XM_014122106, XM_014122355, XM_014122479, XM_538813, XM_540181, XM_543942, XM_546814, XM_547027, XM_844638, XM_847139, XM_848143, XM_849877, XM_850079, XM_861041
